Organism: Homo sapiens
Source: GeneSigDB
Tissue: Breast
Study organism: Human
Platform: Custom cDNA Array
Source paper: PMID 18794132, Table11

Genes (41):
RUNX3, RASSF1, PYCARD, CADM1, VIM, RPRM, ITM2B, TNFRSF10D, APAF1, SNAI1, GSTP1, UCP2, HS3ST3B1, IGFBP3, RARB, COL1A1, SOCS1, SYK, CDKN2A, MGMT, HDAC1, HS3ST2, HIF1A, CDH1, RRAD,
DAPK1, MLNR, TNFRSF10C, TCF21, TMEFF2, SOCS3, CYGB, CDKN2B, CDH13, TIMP3, APC, PTPN6, WNT4, ANGPTL4, IL6, DNMT1

Signature: Breast_Shivapurkar08_43genes
Table 1. Transient expression of CYGB in NCI-H2228  NCI-H2887  and HCC 1569 cells and its effect on gene expression profile The data represent fold difference  CYGB-transfected/vector-transfected sample. The data were analyzed as genes with expression up-regulated or down-regulated >2-fold or <2-fold (no change).    up-regulated;    down-regulated.    no change. The data are results from two independently transfected cells (from different wells in the 6-well plate) in the same experiment  as described in Materials and Methods. The expression has to be up-regulated or down-regulated>2 in both experiments to be considered significant and those data are highlighted. Arbitrarily  values with fold difference of 1 ± <0.05 are shown as 1.
